MYC-18358816-MESC-mouse (part 2 of 2)
Mus musculus (genes given as human orthologs), Harmonizome dataset ChEA Transcription Factor Binding Site Profiles

Study: PMID:18358816
Set type: transcription factor binding site profile
Association: gene-transcription factor binding site profile associations from low-throughput or high-throughput transcription factor functional studies
Measurement: association by data aggregation

Genes, continued:
NAT8, NBN, NCAM1, NCAPD2, NCAPH2, NCBP1, NCBP2, NCK1, NCKAP5L, NCLN, NCOA4, NCOR1, NDC1, NDOR1, NDUFA1, NDUFA10, NDUFA13, NDUFA5, NDUFA6, NDUFAF3, NDUFAF4, NDUFAF5, NDUFAF7, NDUFB11, NDUFB2,
NDUFB5, NDUFB6, NDUFS1, NDUFS2, NDUFS5, NDUFS6, NDUFS8, NDUFV2, NDUFV3, NEDD4, NEDD8, NEFH, NEK2, NEK4, NEK6, NEK7, NEK8, NELFA, NEURL1, NFATC4, NFE2L1, NFE2L2, NFKBIZ, NFS1, NFX1,
NFYA, NFYC, NGRN, NHEJ1, NHLRC1, NHLRC3, NHP2, NIBAN1, NID2, NIF3L1, NIFK, NINL, NIP7, NIPSNAP1, NIT1, NIT2, NKAIN3, NKAPD1, NKIRAS1, NLE1, NMD3, NME1, NME2, NME3, NME4,
NME6, NME7, NMNAT3, NMRAL1, NOA1, NOAZFP, NOB1, NOC3L, NOC4L, NOL10, NOL11, NOL12, NOL6, NOL7, NOL9, NOLC1, NONO, NOP10, NOP14, NOP16, NOP2, NOP53, NOP56, NOP58, NOPCHAP1,
NOTCH1, NPHP1, NPHP4, NPM1, NPM3, NPRL2, NPTX2, NR1D1, NR1D2, NR2C2AP, NR3C1, NR6A1, NRAS, NRM, NRROS, NRTN, NRXN2, NSA2, NSFL1C, NSL1, NSMAF, NSUN2, NT5C, NT5C3A, NTAQ1,
NTMT1, NTN1, NTPCR, NTRK2, NTSR2, NUB1, NUBP1, NUBP2, NUCKS1, NUCLEOLIN, NUDCD1, NUDCD2, NUDCD3, NUDT19, NUDT21, NUDT5, NUDT6, NUDT8, NUDT9, NUF2, NUFIP1, NUP107, NUP133, NUP155, NUP188,
NUP35, NUP42, NUP43, NUP50, NUP54, NUP58, NUP85, NUP88, NUP93, NUPR1, NUSAP1, NUTF2, NUTM1, NVL, NWD1, NXNL1, NXPH1, NYAP1, OARD1, OCEL1, OCIAD1, ODC1, ODR4, OGDH, OGFOD1,
OGFOD3, OGT, OIP5, OLFML2A, OPN3, ORAI2, ORC1, ORC5, ORC6, OSBPL1A, OSER1, OSGEP, OSR2, OSTC, OTUB1, OXLD1, OXNAD1, P3H3, P4HB, PA2G4, PABPC1, PABPN1, PACC1, PAFAH1B3, PAICS,
PAK1IP1, PAN2, PAOX, PAQR9, PARG, PARK7, PARN, PARP1, PARP14, PARP2, PARP3, PASK, PATZ1, PAWR, PAX5, PAXIP1, PBDC1, PBX2, PBX3, PBXIP1, PCBP1, PCBP4, PCDHB17P, PCDHB18P, PCDHGA10,
PCDHGA11, PCDHGA12, PCDHGA4, PCDHGA5, PCDHGA8, PCDHGA9, PCDHGB1, PCDHGB2, PCDHGB3, PCDHGB4, PCDHGB5, PCDHGB6, PCDHGB7, PCED1A, PCGF2, PCGF6, PCID2, PCLAF, PCMT1, PCNA, PCNP, PCNX3, PCYT1A, PCYT2, PDCD11,
PDCD2L, PDCD6, PDE12, PDE4A, PDE6D, PDE6G, PDIA4, PDIA5, PDK1, PDP2, PDRG1, PDSS1, PDXK, PDXP, PDZD4, PEBP1, PEF1, PELP1, PER2, PES1, PEX1, PEX11B, PEX12, PEX3, PFDN2,
PFDN6, PFKFB3, PFKL, PFKP, PFN1, PFN4, PGAM1, PGCKA1, PGK1, PGLS, PGM2, PGP, PHAF1, PHB1, PHB2, PHF5A, PHF7, PHKG2, PHLDA2, PHLDA3, PHOSPHO1, PHOX2B, PHPT1, PICK1, PIDD1,
PIGB, PIGL, PIGM, PIGO, PIGQ, PIGW, PIH1D2, PIK3CB, PIK3R2, PIKFYVE, PIM1, PINX1, PIP4K2B, PIP4P1, PIP5K1B, PIP5KL1, PISD, PITPNB, PITRM1, PKD1L3, PKDREJ, PKM, PLA2G15, PLA2G6, PLCB3,
PLCXD1, PLEC, PLEKHA4, PLEKHJ1, PLOD3, PLPBP, PLPP6, PLTP, PLXDC1, PM20D1, PMF1, PMM1, PMM2, PMS2, PNKD, PNKP, PNN, PNO1, PNPLA2, PNPLA7, PNPO, PNPT1, POFUT3, POGLUT2, POLA1,
POLA2, POLD2, POLE3, POLG2, POLH, POLI, POLR1A, POLR1B, POLR1C, POLR1D, POLR1E, POLR1F, POLR1G, POLR2B, POLR2F, POLR2H, POLR2I, POLR2J, POLR2M, POLR3B, POLR3D, POLR3E, POLR3H, POMK, POMT1,
POMT2, POP1, POP4, POU2F1, PPA1, PPAN, PPARGC1B, PPCS, PPIA, PPIB, PPID, PPIF, PPIL1, PPIL2, PPIL3, PPM1A, PPM1D, PPM1L, PPP1R10, PPP1R13L, PPP1R14A, PPP1R14B, PPP1R15A, PPP1R15B, PPP1R35,
PPP1R3B, PPP1R7, PPP2R1A, PPP2R3C, PPP2R5B, PPP4R3A, PPP4R3B, PPP5C, PRAG1, PRC1, PRCC, PRDM4, PRDM5, PRDX1, PRDX2, PRDX3, PRDX5, PRDX6, PRELID1, PRELID3A, PREPL, PRKAB1, PRKAG2, PRKAG3, PRKAR2A,
PRKCD, PRKDC, PRKRIP1, PRLHR, PRMT1, PRMT5, PRMT6, PRMT7, PRODH, PROSER1, PROX2, PRPF19, PRPF31, PRPF38A, PRPF38B, PRPF40A, PRPF6, PRPF8, PRPS1, PRR11, PRR3, PRRG4, PRSS41, PRSS8, PSAT1,
PSEN1, PSMA2, PSMA3, PSMA5, PSMA6, PSMA7, PSMB1, PSMB10, PSMB2, PSMB3, PSMB4, PSMC2, PSMC3, PSMC5, PSMD13, PSMD3, PSMD5, PSMD7, PSME3, PSMG1, PSMG2, PSMG3, PSPC1, PSPH, PSRC1,
PTBP1, PTCD2, PTCD3, PTCH2, PTDSS2, PTEN, PTGES2, PTGES3, PTMA, PTP4A1, PTPA, PTPN14, PTPN3, PTPRU, PTRH2, PTS, PUF60, PUM3, PUS1, PUS3, PWP1, PWP2, PYCR1, PYCR2, QARS,
QDPR, QPCTL, QRICH1, QSOX2, QTGAL, QTRT2, R3HDM1, RAB11A, RAB14, RAB18, RAB23, RAB24, RAB25, RAB27A, RAB29, RAB2B, RAB30, RAB34, RAB3A, RAB3D, RAB5IF, RAB8A, RABEPK, RABGGTA, RABGGTB,
RABIF, RABL3, RAC3, RACK1, RAD1, RAD18, RAD23A, RAD23B, RAD50, RAD51AP1, RAD51C, RAD52, RAD54L, RAD9A, RAD9B, RAE1, RAF1, RAI1, RAMAC, RAN, RANBP1, RANBP2, RANGAP1, RANGRF, RAP2A,
RAP2B, RARG, RASAL2, RASEF, RASGEF1B, RASIP1, RASL11B, RASSF3, RAVER1, RBAK, RBBP4, RBBP5, RBCK1, RBFA, RBKS, RBM10, RBM12B, RBM14, RBM18, RBM3, RBM34, RBM38, RBM39, RBM4, RBM45,
RBM48, RBM4B, RBM7, RBM8A, RBMX, RBMXL2, RBP7, RCAN1, RCBTB1, RCC1, RCC1L, RCC2, RCCD1, RCE1, RCL1, RDH10, RDH11, RDH5, RDM1, RECQL4, REEP6, RELA, RELL2, REPIN1, RETSAT,
REV1, REX1BD, REXO2, REXO4, RFC1, RFESD, RFWD3, RGL1, RGS14, RGS19, RGS20, RGS9BP, RHBDD3, RHBDF1, RHBDF2, RHEB, RHEBL1, RHOA, RHOB, RHOF, RHOT1, RIBC1, RIC8A, RIDA, RIN1,
RING1, RIOK2, RIOX1, RIOX2, RIPK3, RITA1, RLBP1, RMDN3, RMI1, RMND5A, RMND5B, RMP64, RNASEH1, RNASEH2A, RND2, RNF10, RNF13, RNF139, RNF145, RNF151, RNF167, RNF2, RNF207, RNF25, RNF32,
RNF4, RNF40, RNF41, RNF5, RNF6, RNF7, RNH1, RNMT, RNPEP, RNPEPL1, RNPS1, RO60, ROMO1, RPA1, RPA2, RPAIN, RPF2, RPGRIP1, RPGRIP1L, RPL10, RPL10A, RPL11, RPL12, RPL13, RPL13A,
RPL14, RPL15, RPL17, RPL18, RPL18A, RPL19, RPL21, RPL22, RPL22L1, RPL23, RPL23A, RPL24, RPL26, RPL27, RPL27A, RPL28, RPL29, RPL3, RPL30, RPL31, RPL32, RPL35, RPL35A, RPL36, RPL36A,
RPL36AL, RPL37, RPL37A, RPL38, RPL39, RPL4, RPL41, RPL5, RPL6, RPL7, RPL7A, RPL8, RPL9, RPLP1, RPLP2, RPN2, RPP14, RPP25, RPP25L, RPP30, RPP38, RPP40, RPRD1B, RPS10, RPS11,
RPS12, RPS13, RPS14, RPS15, RPS15A, RPS17, RPS18, RPS19, RPS2, RPS20, RPS21, RPS23, RPS24, RPS25, RPS26, RPS27A, RPS27L, RPS29, RPS3, RPS3A, RPS4X, RPS5, RPS6, RPS6KA1, RPS6KB1,
RPS7, RPS8, RPS9, RPTOR, RPUSD2, RPUSD4, RRM1, RRM2, RRN3, RRP12, RRP15, RRP1B, RRP7A, RRP8, RRP9, RRS1, RSAD1, RSL1D1, RSPH3, RSU1, RTCA, RTCB, RTEL1, RTF2, RTL3,
RTL9, RTN4IP1, RTN4RL1, RUFY1, RUMY1, RUVBL1, RUVBL2, RWDD1, RXRB, RYBP, S100A13, S100PBP, SAC3D1, SACK1E, SAE1, SAMD10, SAMD4B, SAP18, SARAF, SARS2, SASS6, SATB2, SBDS, SCAMP4, SCD5,
SCFD2, SCO1, SCRT1, SDAD1, SDC1, SDCCAG8, SDF2L1, SDF4, SDHD, SEC13, SEC22C, SEC23A, SEC23IP, SEC61A1, SEC61B, SEC61G, SECISBP2, SEH1L, SELENOH, SELENOI, SELENOK, SENP2, SENP3, SENP5, SEPHS2,
SERAC1, SERBP1, SERINC1, SERP1, SERTAD2, SESN2, SET, SETD3, SETD4, SETD5, SETDB1, SF3A1, SF3A2, SF3B3, SF3B5, SFPQ, SFRP4, SFXN1, SGF29, SGO2, SGSM2, SGTA, SH2B1, SHARPIN, SHC1,
SHCBP1L, SHMT1, SHMT2, SHQ1, SIAH1, SIGMAR1, SIL1, SIN3A, SINHCAF, SIRAL1, SIRT3, SIRT5, SIVA1, SIX5, SKA2, SKA3, SKIDA1, SKP2, SLBP, SLC10A7, SLC12A6, SLC12A7, SLC12A8, SLC12A9, SLC13A5,
SLC16A1, SLC16A13, SLC18A3, SLC19A1, SLC19A2, SLC20A1, SLC20A2, SLC23A2, SLC25A1, SLC25A10, SLC25A11, SLC25A22, SLC25A25, SLC25A28, SLC25A29, SLC25A3, SLC25A32, SLC25A36, SLC25A37, SLC25A39, SLC25A40, SLC25A5, SLC26A2, SLC27A1, SLC29A1,
SLC29A2, SLC2A3, SLC30A1, SLC30A7, SLC33A1, SLC35A4, SLC35B1, SLC35E2B, SLC35E3, SLC35E4, SLC35F2, SLC35F5, SLC35H1, SLC38A10, SLC38A4, SLC39A10, SLC39A13, SLC39A3, SLC39A6, SLC3A2, SLC43A2, SLC44A4, SLC46A1, SLC50A1, SLC52A1,
SLC5A5, SLC5A6, SLC61A1, SLC6A15, SLC6A9, SLC75A1, SLC7A5, SLC7A6, SLC7A6OS, SLC9A8, SLC9B1, SLIRP, SLIT2, SLTM, SLX1B, SLX4, SLX4IP, SLX9, SMARCB1, SMC1A, SMC4, SMCR8, SMDT1, SMG1, SMG5,
SMG7, SMIM19, SMIM7, SMN1, SMPDL3B, SMTNL1, SMYD3, SMYD4, SMYD5, SNAI3, SNAP23, SNAP47, SNAPC1, SNAPC2, SNAPC4, SNAPC5, SNAPIN, SNCG, SND1, SNRNP200, SNRNP25, SNRNP35, SNRNP70, SNRPA, SNRPA1,
SNRPC, SNRPD1, SNRPD2, SNRPD3, SNRPG, SNU13, SNX11, SNX12, SNX18, SNX4, SNX5, SNX8, SOCS2, SOCS4, SOD1, SOD2, SON, SOS1, SOX12, SOX17, SP1, SP2, SPATA17, SPATA33, SPATS2,
SPC24, SPG21, SPHK2, SPIDR, SPIN4, SPINT2, SPMAP1, SPOUT1, SPPL2B, SPRED1, SPRY1, SPSB3, SPTBN1, SPTBN2, SPTSSA, SRD5A1, SRD5A3, SREBF1, SREBF2, SRFBP1, SRM, SRP19, SRP54, SRPK1, SRPRA,
SRRM1, SRRM2, SRSF1, SRSF2, SRSF5, SRSF6, SRSF7, SS18, SS18L1, SS18L2, SSBP4, SSMEM1, SSNA1, SSR4, SSU72, ST13, ST3GAL4, ST8SIA1, STAG3, STAM2, STARD4, STARD7, STAT1, STAT3, STC2,
STK16, STK25, STK31, STK36, STK40, STMN1, STMN3, STOML2, STRAP, STRM, STT3A, STT3B, STUB1, STX12, STX5, SUGP1, SUGP2, SULT4A1, SUMF1, SUMO2, SUPV3L1, SURF1, SURF2, SURF6, SUV39H2,
SUZ12, SWT1, SYCE1L, SYCE2, SYCP2, SYF2, SYNGR3, SYNM, SYPL1, TAC4, TACC2, TACC3, TACR2, TAF11, TAF12, TAF15, TAF1C, TAF1D, TAF6, TAF8, TAGAP, TAGLN2, TALDO1, TANGO6, TARBP2,
TARDBP, TARS1, TARS2, TAS1R1, TASP1, TBC1D1, TBC1D13, TBC1D16, TBC1D17, TBC1D2, TBC1D7, TBCB, TBCK, TBKBP1, TBL1X, TBL2, TBL3, TBP, TBXA2R, TCAM1P, TCEA1, TCEA3, TCERG1, TCF15, TCIRG1,
TCL1A, TCOF1, TCP1, TCP11L2, TCTA, TDH, TDP1, TECR, TEDC1, TEFM, TELO2, TENT2, TENT4A, TEPSIN, TERF2IP, TERT, TESK1, TESMIN, TEX22, TEX264, TFAP2C, TFAP4, TFB1M, TFB2M, TFCP2,
TFDP1, TFPT, TFRC, TGFB2, TGFBRAP1, TGIF1, TGIF2, THAP11, THAP7, THEM6, THOC1, THOC6, THOP1, THRA, THRAP3, THTPA, THUMPD1, THUMPD3, THYN1, TIAL1, TICRR, TIGAR, TIGD5, TIMM10, TIMM13,
TIMM17A, TIMM21, TIMM22, TIMM23, TIMM29, TIMM44, TIMM50, TIMM8B, TIMM9, TINF2, TIPRL, TK1, TK2, TKFC, TKT, TLE1, TLE6, TLNRD1, TM9SF4, TMA16, TMBIM4, TMC6, TMC8, TMCO1, TMED1,
TMED3, TMED5, TMED9, TMEFF1, TMEM107, TMEM109, TMEM11, TMEM125, TMEM129, TMEM131, TMEM131L, TMEM138, TMEM147, TMEM14C, TMEM167A, TMEM167B, TMEM168, TMEM179, TMEM186, TMEM192, TMEM198, TMEM201, TMEM203, TMEM208, TMEM209,
TMEM222, TMEM230, TMEM231, TMEM268, TMEM33, TMEM38A, TMEM39A, TMEM41A, TMEM41B, TMEM43, TMEM44, TMEM67, TMEM69, TMEM70, TMEM79, TMEM80, TMEM88, TMEM97, TMX2, TNFAIP1, TNFRSF19, TNFRSF21, TNIP2, TNPO1, TNPO2,
TNPO3, TOE1, TOM1L1, TOMM20, TOMM40, TOMM6, TOMM7, TOMM70, TOP1, TOP2A, TOP3A, TOPORS, TOR4A, TOX4, TP53, TPD52L2, TPP2, TPR, TPRKB, TPRN, TPX2, TRA2A, TRA2B, TRADD, TRAF4,
TRAF7, TRAP1, TRAPPC1, TRAPPC13, TRAPPC4, TRAPPC5, TRAPPC6B, TRIB3, TRIM23, TRIM25, TRIM27, TRIM35, TRIM39, TRIM46, TRIM59, TRIM65, TRIM8, TRIP13, TRIT1, TRMO, TRMT10A, TRMT10C, TRMT112, TRMT1L, TRMT2A,
TRMT44, TRMT5, TRMT6, TRMT61A, TRPC4AP, TRUB1, TRUB2, TSACC, TSC22D4, TSEN34, TSG101, TSGA10, TSLIG1, TSLIG2, TSNAX, TSPAN4, TSR1, TSR2, TSSK6, TST, TTC27, TTC32, TTC41P, TTF2, TTLL12,
TTYH2, TUBA3C, TUBA4B, TUBB, TUBB4B, TUBD1, TUBGCP2, TUBGCP3, TUFM, TUT1, TWNK, TXLNA, TXN, TXN2, TXNDC9, TXNL1, TXNL4A, TYW1, U2SURP, UAP1L1, UBA52, UBAC2, UBAP2, UBAP2L, UBB,
UBE2B, UBE2C, UBE2F, UBE2G1, UBE2G2, UBE2I, UBE2L3, UBE2Q1, UBE2T, UBE2V1, UBE3A, UBE3C, UBE3D, UBFD1, UBIAD1, UBL7, UBLCP1, UBN1, UBOX5, UBQLN1, UBQLN4, UBTD2, UBXN11, UBXN4, UBXN8,
UCHL3, UCHL5, UCK2, UFSP1, UFSP2, UHRF1, UHRF2, UIMC1, UMPS, UNC45B, UNC50, UNG, UNK, UQCC1, UQCC2, UQCR10, UQCRC1, UQCRQ, URI1, UROS, USE1, USP1, USP14, USP16, USP48,
USP5, USP53, USPL1, UTF1, UTP11, UTP14A, UTP15, UTP18, UTP23, UTP25, UTP4, UTP6, UTY, UXS1, VAC14, VAMP1, VAPA, VARS2, VAT1, VAV2, VCF1, VCPKMT, VDAC1, VKORC1, VMA22,
VMAC, VMP1, VPS11, VPS16, VPS26C, VPS29, VPS35, VPS36, VPS52, VPS72, VRK3, VTI1A, WAPL, WARS2, WASF3, WASHC3, WBP11, WDFY1, WDFY2, WDHD1, WDR12, WDR18, WDR3, WDR31, WDR36,
WDR37, WDR38, WDR4, WDR41, WDR45B, WDR46, WDR55, WDR74, WDR75, WDR77, WDR83, WEE1, WIPI2, WRAP53, WWOX, XKR8, XPNPEP1, XPNPEP3, XPO1, XPO4, XPO5, XPO6, XPO7, XRCC1, XRCC4,
XRCC5, XRCC6, XRN2, XXYLT1, YAE1, YAP1, YARS1, YARS2, YBX1, YBX3, YDJC, YIF1B, YIPF2, YIPF3, YJU2B, YKT6, YME1L1, YRDC, YWHAE, YWHAG, YY1, ZBED4, ZBED5, ZBTB2, ZBTB35,
ZBTB37, ZBTB40, ZBTB43, ZBTB44, ZBTB5, ZC3H10, ZC3H12A, ZC3H3, ZC3H7A, ZC3H8, ZC3HAV1, ZCCHC7, ZCWPW1, ZDHHC1, ZDHHC12, ZDHHC16, ZDHHC3, ZDHHC6, ZER1, ZFHX2, ZFP1, ZFP2, ZFP3, ZFP36L2, ZFP41,
ZFYVE16, ZGPAT, ZMAT3, ZMAT5, ZMPSTE24, ZMYM6, ZMYND10, ZMYND12, ZMYND15, ZMYND19, ZNF106, ZNF142, ZNF146, ZNF148, ZNF184, ZNF189, ZNF2, ZNF205, ZNF260, ZNF263, ZNF274, ZNF277, ZNF281, ZNF286A, ZNF3,
ZNF341, ZNF346, ZNF35, ZNF367, ZNF408, ZNF428, ZNF438, ZNF444, ZNF446, ZNF451, ZNF473, ZNF48, ZNF513, ZNF524, ZNF526, ZNF566, ZNF574, ZNF593, ZNF595, ZNF616, ZNF622, ZNF623, ZNF644, ZNF646, ZNF655,
ZNF668, ZNF687, ZNF688, ZNF689, ZNF7, ZNF704, ZNF740, ZNF750, ZNF764, ZNF771, ZNF799, ZNF846, ZNF865, ZNF91, ZNHIT1, ZNHIT2, ZNRD2, ZPBP, ZPR1, ZRANB2, ZSCAN10, ZSCAN26, ZSWIM3, ZSWIM9, ZWILCH
